Transcription factor: GATA1 (GATA binding protein 1)
Species: Homo sapiens
Database: ChEA3 tissue library, brain
Content: genes co-expressed with the factor in samples of this tissue

Co-expressed genes (300):
GYPA, CTD-2535P7.1, RP11-427E4.1, EPB42, RPS24P12, SPTA1, TAL1, PLEK2, GYPB, MT1HL1, AHSP, HBM, MT1H, UCP2, KEL, HBZ, PLAAT5, HBA1, ALAS2, HBG2, HBG1, HBE1, RHAG, HBA2, HBZP1,
AC104389.2, GMPR, LXN, BPGM, SLC25A37, GYPE, MT1G, RHCE, KBTBD8, ST6GALNAC1, HBQ1, MYL4, HMBS, FTLP5, SERPINB13, DNM1P34, BLVRB, TENT5C, RP11-1166P10.6, SPDYC, SLC22A4, NFE2, CTC-470E21.1, NCOA4, HNRNPCP8,
ASPG, AC005776.1, OR51B4, APOBEC3C, NPL, RFESD, NBAS, PLS1, SLC27A2, USP17L23, ENTPD5, CIMAP1A, RPSAP12, RPS3AP54, NAA25, AC008155.2, FRG2B, ACTL10, PRDX2, PTGS1, PYY2, RP1-228P16.7, TUBB1, USP17L7, ZNF407,
MT1F, HEMGN, CTA-963H5.5, RP11-578F21.6, CFAP100, IKZF1, SMIM1, ARL4A, NRBF2, AC016582.2, SLC4A1, RP11-318A15.7, SH2D2A, OSM, SELENBP1, RHD, TSSK2, COX15, NPM1P11, ISCA1P1, RP11-365O16.1, CTBP2P8, PPP1R14C, MT1X, NSUN5P1,
ISCA2P1, PIM2, ZBP1, LLNLF-176F2.1, FRG1CP, LILRB3, NT5DC4, ARIH2, IL40, HNRNPA1P72, LRRC57, RP11-407P2.1, ERP29P1, PPP3CC, GART, AK3P4, RPL6P5, RP11-468N14.11, SLC30A10, DUX4, WEE2, SETD9, KIR2DL4, HNRNPA1P74, RP13-346H10.2,
GS1-257G1.1, RP11-365D23.4, KLRF1, RANP7, RBM14-RBM4, YIPF1, TSPYL6, NXNL1, SLC25A21, RP11-235G24.2, VTI1BP1, RP11-434J24.2, AC021016.7, NUDT4, HSPE1P13, UBE3C, KLHL9, MT1E, TSPAN32, LTV1P1, SDF2, SP3P, SLC25A39, RGS10, RP1-128O3.5,
CTD-2518G19.1, FAM106C, CTNND1, SNX18P7, ASB4, FTH1P20, RPL21P136, AAAS, RP11-668G10.2, YPEL5P2, RP11-548K12.1, GTF2B, C14orf119, RP11-347J14.4, CYCSP55, DRAM2, RP1-72A23.3, ANKRD30BP2, CBX8, LRRC39, MARCHF2, RP11-1134I14.2, NATD1, R3HDM4, PRXL2A,
TPMT, LONRF3, EMC3, CXorf58, CAVIN4, PDCD10, CD36, SMIM31, DNM1P51, TERB2, VPS35P1, CTD-2026D20.3, CRIPT, HAX1, HBBP1, SLC9C1, ZNF79, NRBF2P4, GSTO1, DPF3, RP11-44N12.4, CTD-2561J22.1, RP11-274E7.2, GET3, TMEM14B,
ACSM3, DAMA-236L13.20, ZNF844, RP11-339A7.1, PPIE, TLCD4, ACTG1P4, COL25A1, UBE2E3, POP4, CR1L, FECH, PCDHA14, RASAL3, RP11-641C17.2, NFE2L3P1, PHB1P12, CDH17, JSRP1, PLCD4, PON3, GIGYF2, GPS2, RP11-586K12.13, UBE2V1,
BLZF1, ZNF584, RP11-145E5.5, SLC39A8, HTR3B, NKAPP1, RBM24, RP11-345F18.1, MT2A, RP11-421N8.1, KLF8, ELMO3, POU5F1B, SLC7A9, TERF1P3, ZFAND2B, C10orf95, MOCOS, CTBP2, CZIB, RPL21P126, ELOF1, ARK2N, FTLP3, HOGA1,
LHX8, ROS1, DHX9P1, GFM1, SDCCAG8, GFRAL, AKR1D1, ADGRE1, TRIM23, UGCG, PIK3C3, COX7CP1, RP11-20O24.1, RP13-608F4.5, CAMSAP1, STAG3, AC004899.3, NPM1P29, EPRS1, GAPDHP62, ITGA8, EFHB, REXO4, GLP2R, MLANA,
WDFY4, ABCC6P1, GFI1B, RPL21P50, RMI2, SNCA, RP11-454P7.3, ATXN7, RP11-1012A1.4, ABC7-42418200C9.1, RPL7P52, RP11-557J10.3, NDUFA13, DPY19L1P1, GALNT10, AC104389.1, TFAP2E, SFXN4, QNG1, KCNH6, PSMB1, OST4, RP11-673E1.3, NT5CP1, RP11-613M5.2
